elt-2 (Transcription factor elt-2)
Caenorhabditis elegans, TFLink, small- and large-scale evidence

Targets (2276):
dhhc-2, gss-1, wapl-1, sqd-1, pkd-2, rps-24, rme-4, alh-8, lip-1, rmh-2, cct-1, gln-1, pvf-1, chd-7, ctg-2, nhr-193, ran-2, nhr-176, sbp-1, sec-3, ddp-1, wht-2, fmo-5, eif-3.I, pmp-4,
prx-14, ocrl-1, atf-6, rps-14, rft-2, hrpf-2, bath-42, aco-2, zen-4, clec-218, fbxa-29, cdr-6, tag-353, vha-16, acd-3, vpr-1, cyp-13A1, myrf-1, bckd-1A, unc-84, ddx-19, ipla-1, col-72, mif-3, anp-1,
taf-3, cest-17, cyp-33A1, sek-3, rpt-2, cyp-33C8, ttr-49, cyp-33C3, cyn-3, ghi-1, ifc-1, twk-23, ekl-6, pbs-1, fahd-1, mogs-1, nex-2, clh-5, cbs-1, gst-5, rpa-2, uggt-2, rps-29, pbo-4, slrp-1,
otpl-3, acs-14, emb-1, epg-6, fip-1, imp-2, xbp-1, sdc-1, algn-14, cyp-33E1, hxk-1, bcmo-2, osta-3, lin-9, fut-2, gpdh-2, clec-8, abhd-12, ugt-16, nbet-1, arrd-3, fbxa-55, fbxa-134, twk-21, fbl-1,
ges-1, C29F9.2, zip-1, zipt-2.3, lit-1, lido-7, men-1, idh-2, peb-1, natb-1, gst-22, FKBP-2, fbxa-53, nhr-11, fbxa-190, abcf-3, rpl-4, gcst-1, mog-5, pgp-9, nhr-201, fkb-2, bmy-1, slc-17.4, cest-13,
hgo-1, ctsa-1.2, nhr-116, ceh-18, ckb-4, spd-1, nhr-182, pmk-3, rpl-18A, pals-2, fnta-1, cpf-1, gcsh-1, pafo-1, rsl-24D1, acs-2, hmit-1.1, cdk-4, acs-12, math-24, ivd-1, dur-1, bli-6, san-1, nob-1,
magi-1, fbxa-219, oac-3, sma-5, lin-54, etr-1, vha-10, C15C8.7, irg-7, gst-26, tat-4, cbp-2, ncx-7, set-2, acs-13, cul-5, srj-29, dhrs-4, eif-2Bbeta, abt-4, klc-1, pqn-70, rpl-35, ech-8, dyf-2,
glb-5, bbs-9, nhr-184, spp-16, cdap-2, sre-44, rnf-121, txbp-3, ttc-7, lin-24, nhr-65, fbxb-85, fbxa-2, dhs-6, cap-2, oac-5, top-2, btf-1, dct-16, cav-2, spp-1, aqp-10, tomm-20, nlt-1, lir-3,
kreg-1, cars-1, rund-1, hlb-1, ifo-1, zig-9, exos-8, ugt-26, pals-20, nol-58, ubh-4, hach-1, rpl-13, hpo-15, lmp-1, pals-24, ncr-1, math-41, elt-2, clec-53, vps-45, gdh-1, rpl-26, asp-12, ceeh-1,
rpl-35A, rgs-7, piki-1, mig-13, fbxa-79, mrps-16, oac-49, his-48, papl-1, math-10, madf-2, krr-1, saeg-2, orc-5, prom-1, rab-1, tbc-11, fbxa-30, gst-36, sdpn-1, mrps-7, impt-1, rbmx-2, tut-2, mrps-35,
col-69, enpl-1, mcm-10, hyls-1, cyp-33C5, eri-6/7, gmeb-1, nhr-49, coq-1, pgp-11, mdt-1.2, cyp-33E3, mev-1, cest-1.2, ufbp-1, nstp-6, mrpl-23, dot-1.1, gck-1, scav-4, pqn-16, simr-1, fbxa-27, slc-36.2, asb-2,
acdh-11, snf-1, coa-4, pha-4, mcrs-1, nos-3, atp-3, ntl-2.1, ugt-33, fdgt-1, ubq-2, myrf-2, vrp-1, clec-47, ins-12, mlcd-1, taf-12, alh-9, tag-343, seip-1, dnj-22, nid-1, mig-5, clip-1, ndk-1,
patr-1, scl-2, clec-76, spp-5, srlf-36, hel-1, fic-1, mop-25.1, clec-86, aex-5, ins-39, ugt-48, ire-1, mxl-3, bre-4, inx-15, his-1, let-630, hsp-4, asah-1, copa-1, knl-3, ugt-40, cest-6, math-21,
lsy-2, arrd-8, wve-1, nspa-9, akt-2, cpr-4, xtr-1, hmg-1.2, pdhk-2, his-24, rga-2, ard-1, lys-2, srh-237, chst-1, lin-36, swsn-6, aat-3, vha-13, efk-1, nhr-114, ify-1, pbrm-1, dhs-21, swt-4,
sip-1, vha-1, haf-3, rps-10, pals-31, dhs-13, rps-4, atx-2, tba-2, mcm-4, rps-11, bckd-1B, let-23, metr-1, ptr-21, ugt-23, clec-186, smc-4, nhr-133, sid-2, wdr-5.3, pqn-27, ldb-1, eef-2, imb-1,
nhr-108, unc-130, mrpl-49, fbxa-50, duxl-1, trpl-5, zwl-1, ztf-9, tfg-1, ncbp-1, apy-1, fbxa-85, pals-32, ppk-3, tasp-1, adah-1, ttc-36, btb-16, set-21, xdh-1, pxmp-4, sym-2, mre-11, cbp-3, nhr-99,
ubxn-3, rha-1, saeg-1, sptl-1, nhr-202, plp-2, haf-4, cyp-37B1, clec-143, cyp-34A9, rpn-11, fbxa-209, tald-1, math-39, mbk-1, clec-4, sas-5, atg-18, spe-39, elo-9, pals-6, frm-10, vha-15, hsr-9, ugt-28,
pfd-1, plrg-1, nhr-213, trpl-2, cyld-1, lea-1, eri-6, sdha-1, eef-1A.1, erp-44.1, eif-2Bgamma, viro-2, pph-5, pqn-42, oga-1, clec-36, fbxa-127, mrpl-28, nhr-256, sur-2, hrg-6, kri-1, aps-3, nhr-121, srz-97,
chaf-2, ttr-44, gob-1, unc-94, ech-1.2, ctsa-3.1, fau-1, ttc-4, hrpk-1, swsn-3, shc-2, hmg-4, rsu-1, nhx-5, vpat-1, sar-1, tbc-6, epg-5, cpz-2, ech-9, nhr-255, tre-3, pek-1, twk-46, hsp-1,
cyp-13A7, ubl-5, hat-1, pptr-2, sfxn-1.2, fbxa-163, nmad-1, nhr-137, cpt-2, nhr-123, dagl-2, cgr-1, rpl-15, hmg-6, rpoa-2, gon-2, attf-2, math-34, jmjd-4, cyl-1, fbxa-54, rpac-19, prx-3, rtfo-1, sma-2,
spe-46, dpy-27, pmk-2, nhr-173, ekl-4, supr-1, cdr-2, ugt-6, prx-1, nipa-1, ugt-4, efl-1, prk-1, lact-4, cnnm-3, scl-20, rps-25, hint-3, nas-24, rfc-4, best-5, nhr-64, lact-2, twk-13, madf-11,
cchl-1, cox-6B, cth-1, unc-52, vgln-1, oac-53, cox-4, rpl-19, cln-3.3, nhr-226, aakg-5, dpy-22, gpa-1, mig-10, clec-172, cup-14, ekl-5, pde-6, kgb-1, pqn-87, nhr-90, ugt-44, smu-2, ttr-36, rps-7,
fbxa-182, rpn-12, aha-1, gad-3, sam-4, ifet-1, alg-5, ttr-45, mms-19, ztf-27, rnt-1, suds-3, dod-23, pho-14, pgp-2, mpdu-1, hgap-2, apb-1, sir-2.1, syx-5, pcca-1, gst-27, pkc-1, zipt-9, prx-6,
smc-5, pqn-52, fbxc-29, txdc-9, lipl-3, sfxn-1.5, cyn-1, smg-8, dkf-2, nra-2, mrpl-40, cyd-1, nhl-2, spat-2, thn-2, odc-1, glct-6, mtm-3, gfi-2, nape-1, ajm-1, coel-1, fbxa-156, eif-1.A, sdz-6,
irg-4, lin-38, hyl-1, clec-62, gstk-1, hgap-1, tceb-3, ima-2, plpp-1.3, hpo-19, fust-1, clec-258, egl-4, nas-10, dod-3, clec-174, dhs-25, rbm-25, slc-25A42, cept-1, arrd-19, sur-5, ntl-11, let-504, sago-2,
pgph-2, gtbp-1, dsh-2, ifp-1, cup-2, nipi-3, eef-1B.1, fbxb-58, pept-1, pqn-71, crt-1, thoc-7, srj-49, ceh-79, sco-1, fip-3, algn-13, fzo-1, lec-12, acs-19, rpl-14, fld-1, pdr-1, noca-1, nhr-273,
evl-14, pbs-7, C51G7.5, gtsf-1, clec-5, frg-1, mboa-6, immt-1, pabp-2, pdhb-1, smd-1, maa-1, ftn-1, gcy-35, lem-4, dld-1, wdr-5.2, mes-2, elo-3, aka-1, symk-1, cytb-5.1, vps-4, czw-1, cyp-13A8,
rib-2, strl-1, mboa-7, epc-1, ceh-19, mrps-28, suco-1, clec-168, rpl-21, ifbp-1, ugt-2, klp-7, atg-9, endu-2, trx-3, rps-20, daf-22, set-16, tra-1, clec-10, pyp-1, sma-1, dna-2, cdk-9, clsp-1,
ampd-1, clec-78, sas-4, ttm-1, pdi-1, rad-50, ipla-3, frm-4, dct-17, math-37, cyp-13A2, mek-5, dod-17, natc-1, acox-1.5, wrt-10, spr-3, cct-5, clec-170, lin-53, fbxa-3, Y74C10AM.1, ucr-1, haf-7, acy-3,
mtr-4, dbt-1, mab-3, sec-16A.1, fbxa-26, rpn-3, ucr-2.2, tub-2, maph-1.1, unc-70, cash-1, lron-10, tpp-2, mrpl-55, scpl-3, tbg-1, ccch-1, daf-36, xbx-6, srh-89, ubr-4, acs-7, rpl-41.2, zip-6, cpi-1,
dlat-1, rpl-36, twk-33, cgt-2, larp-5, spk-1, rpsa-1, nas-29, samt-1, ruvb-1, lonp-2, lgg-1, zfp-3, mom-1, lgl-1, set-4, ced-5, tag-294, tbx-2, fbxa-39, anc-1, cel-1, romo-1, cdc-14, cysl-3,
nog-1, uda-1, cest-2.2, pho-1, acdh-7, atp-5, gpa-17, tsn-1, rbm-3.2, ras-1, sur-7, malt-1, hcp-6, mans-3, nhr-210, folt-2, ubc-7, twk-26, drr-2, hxk-2, sdz-11, atg-3, srd-44, larp-1, bris-1,
egl-21, cogc-2, idhg-1, arp-11, zip-3, bra-1, lin-46, sma-10, sma-6, rbg-1, phm-2, fat-6, tsp-9, mtch-1, col-151, eat-17, ncl-1, scc-1, hsb-1, acr-11, smf-1, ugt-64, zip-10, acox-1.1, misc-1,
wee-1.3, fat-3, nep-17, serp-1.1, jmjc-1, tir-1, nck-1, lec-10, sec-24.1, dao-4, sek-4, ttx-7, cox-14, ocr-3, adk-1, ogt-1, lin-13, rad-23, rga-4, shc-1, dep-1, srp-7, ugt-5, nfya-1, catp-5,
drd-5, jun-1, unc-14, dnsn-1, dhs-20, mccc-1, math-22, chd-3, wrb-1, bath-46, ech-4, erfa-3, let-19, bar-1, acl-2, rae-1, psa-3, math-20, slc-25A37, ints-4, tag-120, dnj-11, cbl-1, gei-6, rsp-6,
bath-25, mut-15, rpl-6, nhr-79, dvc-1, idhg-2, unc-115, nhr-115, unc-85, asp-8, dnj-9, spc-1, hrpu-1, rpb-11, angl-1, cct-8, plin-1, icd-1, ugtp-1, cld-9, mat-1, dnj-10, ilys-5, vps-32.1, phb-2,
scav-6, pgp-1, skr-3, pab-2, cebp-1, mob-2, lin-35, him-8, unk-1, eat-6, clec-55, rocf-1, rsp-1, dnj-13, ctsa-4.2, tmbi-4, clec-26, oac-14, lact-9, acox-3, pas-4, col-62, gbh-1, rab-10, tufm-1,
pac-1, kel-8, cyp-33E2, acl-7, cah-3, cfim-1, blmp-1, pdi-6, cec-5, rpl-23A.2, stam-1, let-502, chpf-1, gad-1, vps-60, snr-5, nhr-109, asm-1, ccr-4, ape-1, mai-1, cyp-13B1, ufd-3, rpl-18, dnj-14,
nep-8, epn-1, alfa-1, ugt-17, acl-5, htz-1, nhr-12, vwa-8, clec-6, spn-4, git-1, oatr-1, dlhd-1, sdc-2, npp-19, mut-16, ced-9, plpp-1.2, trr-1, hpo-13, glc-1, cdd-1, gbh-2, act-5, epg-8,
tiar-1, sprr-2, hacd-1, inx-16, arf-6, fbf-2, atfs-1, eri-7, cyp-33C4, rbbp-5, his-2, tba-7, drr-1, ppm-2, hmg-1.1, pals-19, sem-5, nhr-68, cdc-48.1, srr-4, clec-71, ins-7, ego-2, fce-2, tomm-70,
cnt-1, hxk-3, syx-2, pbs-3, rab-7, skr-16, pqn-41, utp-20, edc-4, kel-3, pdi-3, attf-4, lon-2, mec-10, srz-56, usp-14, ipla-6, txt-4, ugt-51, nhr-131, fbxc-33, ints-2, pgph-3, tin-9.1, kbp-5,
pin-2, klp-18, eif-3.H, cyp-43A1, ahsa-1, best-7, wdr-46, btb-17, ddx-15, sdhd-1, fcho-1, rps-9, vps-37, cogc-4, smu-1, pde-12, scl-23, dre-1, snr-4, nhr-88, aex-4, zip-4, gba-2, fbxa-105, spp-14,
rpl-3, nmgp-1, cku-80, dgn-1, vdac-1, clec-107, let-526, sri-38, snx-6, gfi-3, wrt-7, islo-1, eif-3.D, hum-8, sma-9, klp-11, mrps-17, lys-7, tag-96, nuc-1, clec-42, xnd-1, cpt-4, nduf-7, trap-2,
sams-1, gem-4, rbc-2, pmp-1, ndx-6, pash-1, elt-3, dhs-28, cogc-8, hst-2, gst-28, smf-3, ztf-7, amx-3, clc-1, nduf-2.2, sms-5, sec-15, kbrl-1, wwp-1, asp-6, ugt-49, rpl-29, dpm-3, csr-1,
cmt-1, mics-1, pdi-2, aldo-2, lact-6, chch-3, madf-6, thoc-5, hizr-1, gst-42, fkh-9, rbr-2, ltah-1.1, vav-1, ran-1, ptp-4A2, vps-25, sid-1, pcp-4, fmo-1, nuaf-1, tom-1, mrps-31, ubxn-6, tctn-1,
trm-2A, ceh-83, ins-35, nhr-17, abts-4, dnj-19, fbxa-51, nhr-86, hpk-1, atp-1, mdf-1, his-3, mdh-2, dhs-18, tag-281, clec-63, pcp-3, clec-240, hrpr-1, lin-23, lrk-1, daf-14, fmo-2, fbxa-90, rps-27A,
lin-49, atg-16.2, sor-3, klo-1, gex-3, dlc-1, dhhc-9, acox-1.4, rpl-23, dnj-29, fbxc-28, adsl-1, nhr-84, cpr-3, nhr-55, clpp-1, fipr-17, lsy-12, erh-1, ctf-4, hars-1, snx-1, fpn-1.2, rps-13, lbp-3,
mpk-2, pho-11, oac-20, nhr-48, dnj-24, fbxa-176, cyc-1, kars-1, pdp-1, akap-17A, ash-2, acds-10, polh-1, hsp-110, got-2.2, cki-2, mct-3, pho-9, cpsf-1, asm-3, hsp-17, snt-2, smgl-2, ccm-2, rpb-3,
eif-3.B, dhhc-1, ccz-1, ent-4, rpl-22, wht-3, obr-1, aagr-2, allo-1, dpy-26, mif-4, drd-50, chmp-7, ttr-46, sup-37, pccb-1, bigr-1, clec-49, hrg-4, ckc-1, hsp-90, tag-123, spg-7, shpk-1, fubl-2,
mtss-1, pqn-51, fbxa-73, cul-4, sop-2, ttr-51, ran-4, tag-243, gfm-1, sftd-3, rabn-5, trak-1, ztf-2, rpl-11.2, rib-1, nhr-177, twk-5, mce-1, math-38, unc-62, cox-5A, pfas-1, toe-2, lron-7, aat-4,
acd-1, acaa-2, abhd-3.2, acin-1, clec-51, tag-52, fbxa-189, usp-48, fbxa-99, eel-1, ife-2, clec-89, acdh-9, lap-2, cpn-1, fbxa-136, nhr-212, unc-37, egl-27, rict-1, mdt-6, asm-2, cest-34, gst-13, fbxa-157,
lbp-4, teg-1, gpcp-2, lgc-25, rhy-1, spt-16, col-8, daf-15, wrm-1, pix-1, C51G7.1, dnpp-1, fbxa-9, zyg-1, ilkp-1, wts-1, copz-1, tin-9.2, pals-13, gtl-1, cbp-1, fpn-1.1, str-39, srw-54, timm-17B.1,
fbxa-31, ugt-39, mppb-1, par-5, tag-65, ugt-54, fbxa-18, sptf-2, drap-1, nhr-207, rab-11.1, vab-19, ceh-37, atg9, gba-4, gst-6, unc-108, mekk-3, fntb-1, cye-1, hosl-1, pud-3, ugt-43, taf-10, pkg-2,
jtr-1, faah-2, chc-1, lin-28, sly-1, nep-22, clec-85, srw-13, ephx-1, cdk-11.2, clec-221, nhr-104, kcc-1, hmgs-1, csb-1, fbxa-74, mcm-2, elo-2, hpr-17, haf-9, asp-13, act-2, ztf-13, egl-13, ptc-1,
nlp-40, rbm-26, lido-16, alx-1, moe-3, ska-3, nhr-56, rme-1, rsp-5, svh-5, aman-2, cyp-13A5, acl-11, attf-3, acox-1.6, fat-4, daf-3, pmp-5, mog-4, imb-2, hpo-34, mcm-7, nspd-7, spp-8, ubxn-2,
met-1, pqn-89, fbxa-164, pifk-1B, acbp-1, aqp-4, dct-18, aman-1, algn-5, poml-2, sucl-1, set-26, ech-6, ero-1, ccdc-47, timm-23, nrf-6, col-185, aat-8, ttr-23, sec-61.B, mvk-1, lips-11, ani-1, rfip-1,
gcy-11, fbxa-80, pmt-1, dnj-5, cox-5B, spcs-2, hlh-30, rsp-2, W01C8.5, crh-1, wrk-1, fbxa-138, gex-2, mth-2, cts-1, col-38, clec-41, ehs-1, eif-3.E, rpia-1, cpl-1, slc-46A, nuo-2, cyn-10, mdf-2,
srx-21, egl-30, jhdm-1, iscu-1, arrd-7, lgc-52, clec-65, fbxa-19, hinf-1, mboa-3, tank-1, scd-1, hphd-1, pgp-3, rsr-1, gly-13, nol-10, act-3, del-5, cest-9.1, gldc-1, sms-1, gpdh-1, srz-62, piit-1,
dhhc-10, taf-5, memb-1, sri-5, lpd-3, srv-1, fbxa-60, fbxa-6, csnk-1, sqst-4, sru-40, ima-1, praf-3, clec-75, rnh-2, dao-5, ugt-22, trm-1, cest-9.2, ugt-47, rom-4, gld-3, rheb-1, mrt-2, icap-1,
let-383, pptr-1, pak-2, znf-207, wht-1, ugt-18, cey-2, gsto-1, cest-8, rcs-1, mtl-2, har-1, ttm-5, cdgs-1, npp-22, sld-2, ncx-6, nkcc-1, zip-5, clec-72, rpn-9, hex-2, aqp-11, ufd-2, scav-3,
gly-5, bag-1, oac-32, btbd-10, mdt-22, nurf-1, ceclc-5, cest-2.1, mak-2, sulp-8, tsp-2, nstp-8, fbxa-35, pph-4.1, pinn-1, aex-1, mrg-1, nspc-17, rpn-7, gpcp-1, asah-2, eas-1, cka-1, cept-2, cua-1,
nxf-1, mig-1, spas-1, nasp-2, nhr-203, thk-1, rpl-12, aqp-9, cccp-1, cpn-3, psf-1, flr-4, dlst-1, nmrk-1, usp-39, ile-2, nhr-130, let-805, glrx-10, nhl-3, abtm-1, cest-4, syf-2, math-33, hda-6,
rfip-2, clec-67, ifd-2, ran-5, nhr-134, tcer-1, mes-3, swp-1, lsy-22, reps-1, cids-2, xrep-4, imph-1, prmt-6, aipl-1, asic-2, aagr-3, drd-1, nhr-105, pha-2, erfa-1, trap-1, rps-5, sec-16A.2, mdt-19,
nhr-50, atf-4, bath-40, gbas-1, cdf-2, rpl-17, sek-6, pyc-1, pcp-1, rpl-11.1, daao-1, aat-7, sft-4, dmd-7, alh-1, hda-11, srh-16, clec-48, cest-27, rpl-7A, let-413, clec-210, slcr-46.1, pqn-20, hpr-9,
sgca-1, tag-321, glit-1, gap-3, srw-86, glo-3, sec-61.G, kqt-2, ugt-34, sym-4, sfxn-5, sym-3, farl-11, mog-1, prp-19, fbxa-77, dpy-1, fkb-6, unc-11, tbb-1, lpd-9, tmed-10, brc-1, rbd-1, npr-30,
metl-1, miz-1, clec-150, nap-1, crb-3, lin-66, npp-6, cyp-25A2, eor-2, xbx-9, col-74, szy-20, fbxb-7, clec-204, clec-140, gln-3, rfl-1, pqn-54, rbx-2, dcn-1, fbxc-7, sma-3, nhr-13, add-2, ubc-3,
sago-1, rad-51, str-7, uggt-1, vha-19, hsp-60, acp-5, exc-15, hpo-9, dpf-3, iff-2, snr-3, dhs-26, tag-340, mpc-1, pals-34, pqn-21, hrpa-1, srh-35, urm-1, nrde-4, rbm-3.1, ubc-12, ddx-17, fil-1,
rps-21, skr-19, mrpl-35, sqv-3, clec-227, thn-1, inpp-5K, prpf-4, ugt-1, wip-1, dpy-23, nhr-58, pals-14, sta-1, ttr-47, cyp-37A1, fbxa-72, paa-1, fipp-1, rps-15A, vha-9, nsy-7, sti-1, nhr-132, acp-7,
deb-1, dct-6, sup-35, pacs-1, egl-9, dad-1, ivns-1, gbb-1, hpo-29, cdk-5, cyp-33C6, unc-32, smr-1, aip-1, glo-4, tig-3, eef-1B.2, nhr-168, rsp-7, nhr-78, ifd-1, irg-3, hsp-3, mig-22, fbxc-19,
gpap-1, sws-1, tag-30, rps-8, nucb-1, puf-9, sms-3, bath-38, rpl-28, fshr-1, zip-12, ncs-5, fib-1, trap-3, lys-8, serp-1.2, nhr-32, ppat-1, rnf-1, zip-11, lfe-2, clec-57, cyn-8, irx-1, atad-3,
sre-23, lec-6, rpl-37A, eif-3.C, hsp-6, paqr-1, anat-1, gcy-33, pyk-2, tent-5, btb-9, abhd-5.2, hrg-1, lact-1, cest-3, aagr-1, ets-5, copb-2, nas-39, cgt-3, ucr-2.1, lig-4, dhs-14, asp-4, aps-1,
fkb-1, knl-1, rom-1, tre-1, dnj-20, arrd-24, uig-1, erm-1, rps-3, cnk-1, nfx-1, ugt-62, aakb-2, bgal-2, gba-1, nceh-1, prk-2, gcsh-2, clec-43, dct-11, mrpl-44, mef-2, rsks-1, nifk-1, msra-1,
slc-9B.2, clec-54, vps-2, atg-2, kgb-2, dod-21, scc-2, cyp-32B1, dgk-2, dbn-1, hpo-8, smg-1, tag-325, lipl-1, pri-2, hmit-1.3, pry-1, spat-1, lys-4, rpl-7, rpl-24, mpst-3, cyp-33C7, dif-1, alh-5,
cnb-1, dyf-3, spp-3, srr-6, rpl-32, atic-1, slc-17.6, taap-1, tatn-1, ppm-1.G, rde-3, tax-6, dpy-30, drl-1, cgh-1, nhr-247, ceh-38, acs-22, pld-1, fbxc-44, cyp-35C1, acsd-1, din-1, ruvb-2, gst-33,
dab-1, hpo-18, uri-1, mrpl-12, ugt-53, lin-40, ugt-7, rfp-1, folt-3, rad-54.L2, cyp-44A1, pms-2, nex-1, nhr-46, ugt-50, sgt-1, cap-1, imb-3, tag-124, asp-9, irg-1, dod-22, cysl-2, akir-1, cyn-5,
lin-15B, mdt-18, bir-1, ears-2, pgp-12, vnut-1, lev-11, spp-18, cyb-1, nhr-57, bcat-1, rps-19, alh-6, ints-5, ltd-1, bir-2, dli-1, rnf-145, asp-2, srh-166, mtm-5, nhr-8, cJTB-like, cpt-6, frl-1,
poml-3, air-2, ptr-24, ugt-58, fubl-3, fbxa-25, cnnm-2, dhs-3, twk-10, algn-6, ints-1, spe-48, ugt-46, pkc-3, fbxb-96, nuo-1, dhhc-7, ergi-3, rps-12, lem-3, acl-6, mex-1, npp-13, rps-28, ttll-15,
kup-1, nrde-2, sqst-3, uba-5, ttr-37, kvs-3, lips-5, glr-6, perm-3, acs-4, ltrpc2, fip-4, cyp-35A2, pfd-3, tsp-21, rbg-3, oac-6, clec-205, kbp-4, snr-1, num-1, fbxa-48, cuc-1, isp-1, rga-8,
fbxa-158, cest-10, dhc-3, comt-2, cct-7, stau-1, slc-25A18.1, lig-1, lin-2, wdr-23, lgg-2, tag-280, rpl-36A, ttr-48, phip-1, ppw-1, rack-1, alh-3, atp-2, tiar-2, nhr-232, cest-25, adh-1, uev-1, rps-23,
cyp-13A4, dnj-28, bre-1, alg-1, sgk-1, ceh-60, rde-4, mel-32, mnk, pch-2, tyr-3, gst-38, vha-12, unc-43, ekl-1, ugt-12, ndc-80, trpp-10, comt-4, sys-1, hst-6, lmtr-3, acdh-12, spl-1, sri-39,
cyk-4, copd-1, suca-1, spds-1, tsp-10, npp-8, gmps-1, cyp-13A6, sir-2.2, emc-6, fbxa-88, cdl-1, figl-1, asp-5, rin-1, pes-9, pcf-11, igeg-2, efl-3, sptl-2, frpr-5, ets-10, mans-1, dhs-8, tps-1,
skr-5, gst-7, ftt-2, npp-15, sec-22, lis-1, fbxa-4, endu-1, gst-20, crn-6, frm-2, catp-2, ipla-2, ttll-9, upb-1, mtl-1, hlh-13, hex-3, fbxa-128, nhr-35, gst-44, eppl-1, egl-44, aqp-1, acdh-3,
mboa-2, rpl-5, pole-1, rpl-39, rsp-8, npp-3, flcn-1, kynu-1, nep-26, srr-2, trhr-1, ubr-5, clec-187, srg-13, him-17, nhr-291, icd-2, plc-2, rpb-4, nhr-92, clec-56, slc-36.3, nol-56, cyc-2.1, zfp-1,
try-10, ssb-1, nhr-154, zipt-2.4, rpl-38, tbc-14, fkh-7, marc-6, gsa-1, mpz-3, srg-20, bre-2, ver-4, taf-11.3, clec-241, pola-1, aakg-1, nhr-180, ifb-2, rab-18, cln-3.1, nhr-119, fbxa-59, exos-4.1, dod-6,
vig-1, magu-2, ets-4, coa-3, idh-1, srh-2, ubc-6, srgp-1, rps-15, tag-244, sftb-1, alh-12, cisd-1, coh-1, lem-2, lsm-1, osgl-1, ent-6, asg-2, asp-1, pkc-2, rbm-7, let-99, mml-1, str-60,
wah-1, cct-6, spd-5, col-2, dhs-9, lin-14, lipl-5, kat-1, pcn-1, daf-19, pcp-2, npp-14, math-40, mrp-3, gid-8, hyl-2, prp-8, cyp-29A3, srpa-68, dsc-4, mrps-24, ugt-20, cest-5.2, cutl-23, selt-1.1,
zip-9, klf-1, ugt-32, exo-1, cdc-6, nhr-31, clec-60, itr-1, lin-17, pygl-1, lmp-2, ugt-21, ltah-1.2, ras-2, pcmd-1, lev-9, odd-1, cul-6, cnep-1, znf-598, nhr-178, rpn-5, rps-3A, nhr-22, rbm-39,
sulp-2, fbxa-82, vha-8, elo-5, ptrn-1, elt-7, ain-1, scyl-1, ragc-1, pes-4, crml-1, pfkb-1.1, cpr-6, nhr-106, ifc-2, zip-2, nhr-66, dur135, mrpl-1, sax-2, act-1, nhr-16, let-721, tbc-1, bcl-11,
ads-1, cah-5, pcaf-1, nhr-47, snx-13, dlk-1, ceh-43, sax-1, tsp-1, eef-1G, lin-7, fbxa-63, chk-1, vps-51, mrpl-37, prx-11, unc-112, mec-17, ethe-1, nsy-1, ani-3, gcy-28, ubql-1, math-45, vha-6,
spr-2, nhr-280, ubc-9, trpp-9, par-2, npp-1, rsd-3, SRP54, gsp-2, cyn-4, unc-23, nhx-2, ept-1, let-70, pitr-1, wrt-3, tofu-1, sulp-7, smcl-1, his-4, gst-43, maf-1, clec-50, sid-3, sqrd-1,
sph-1, spcs-3, hgrs-1, bra-2, pqn-92, ikke-1, bet-2, faah-3, pcs-1, hpo-27, sre-48, ska-1, ahcy-1, clec-265, rpn-2, clu-1, prp-31, oac-54, nhr-97, ugt-19, sel-10, ccch-3, rpl-10a, nhr-69, cdr-1,
fbxa-76
